# GATA1 (GATA binding protein 1)

Organism: Homo sapiens
Source: ChEA3 tissue library, ovary
Content: genes co-expressed with the factor in samples of this tissue

Co-expressed genes (300):
MYLK4, RP11-822E23.5, MC3R, GPHB5, KRTAP3-3, KRTAP3-2, MTATP6P7, RP11-702F3.2, BACH2, KRTAP16-1, POU5F1P4, CICP26, HM190170.1, ST6GALNAC2P1, RTL8A, CCDC7, RP11-165N19.2, RP11-485B17.9, FP325331.1, SMO, RP11-330H6.5, RP11-414C16.1, NPAP1P6, TIMD4, KASH5,
RP13-150K15.1, JAKMIP2, ZNF423, GRAMD1C, TOB2, DUX4, DENND2C, PPP2R2B, RNF7P1, ANO8, AKAP8, OR51S1, EVPL, TMEM145, APBB3, TBC1D4, ZNF276, CAMK2N1, TAF6, EN2, AC116050.1, AL138479.3, PHETA1, DNAI4, C9orf50,
C11orf24, ARIH1, RP11-192C21.1, IFFO2, LMTK2, DPRXP6, RP11-313E19.1, MARCHF3, TRAV40, POM121C, FAM167A, NBL1, LCN1P1, RFX2, AGRP, ALPK2, GGTLC2, OR6W1P, BRPF1, DOK4, HSPB6, RP11-822E23.6, CTC-518B2.8, PLIN5, ANKLE2,
SALL4P5, MTATP6P24, CGREF1, RPL29P3, GGTLC3, OR6C6, GGT8P, UQCRFS1P3, NABP1, SGCA, NDUFAF3, ARRB2, CTC-281F24.3, UBAC2, CPNE6, DHH, HADHB, ZDHHC19, KLHL32, DNAH1, RP4-609E1.2, MOSMO, SLC9A5, SHOX2, IFI27L2,
CTBP2, EIF4ENIF1, RP11-3K24.1, RP11-298A10.2, MYPN, ARPC4-TTLL3, RP11-317B3.2, AC024937.4, RP11-342F17.1, CEP170B, CTD-2616J11.11, NRG4, SUCLA2P1, AC092170.1, NADSYN1, CARINH, CNGA3, OSBP2, SMOC1, KRT13, GALNT2, RP11-434H6.2, CA9, OSBPL5, ZIC3,
GKN2, CH17-431G21.1, SRMS, MTND4P1, STAG3L2, KRT37, MLLT10, BMP2, GPAA1P2, TYK2, PRDX3P3, RP11-3B12.4, RMDN3, KLHL30, SSU72P6, BOD1L2, MAPK4, ABC13-47488600E17.1, GLP2R, TGFBR1, MAPK10, MRAP, CPS1, WBP2, RGL3,
MUC4, SSTR1, PTGES, INO80E, MTND4LP13, LEMD3, C1QTNF6, UTP3, RP11-10I6.2, EXOSC10, PGAP2, VSNL1, PNISR, LIMD1, RPS24P17, ASIC3, KB-1027C11.4, RRM1, CD55, POM121L9P, RUSC1, PKMP3, ADAMTSL4, CTD-2007H13.1, CDYL2,
SNX29P1, DRD5P1, ZC3H7B, MAGEB2, SLC16A3, MT4, USP32P3, MFSD12, GSG1L2, SIGLEC14, PRRC2A, GINS3, NANOGP6, ADRB3, RP11-470B22.1, FGF9, RP11-512M8.5, SIK1, RP11-748H22.1, WDR3, RP6-159A1.2, CALM2P2, INPP5D, DGKD, ALPI,
NPY4R2, AOC2, SSX13P, STAT5B, COLQ, BUB1B-PAK6, TBC1D3P5, SALL3, SLC12A3, RP11-462B18.3, MAP2K1, FSTL3, NECAB1, DPY19L2P5, KLHDC4, MTARC1, MRE11, RP11-156P1.2, RP11-77B22.1, ANO7, PAGE1, PABIR2, RAET1E, LASP1NB, ETFA,
TEKTIP1, DIO2, SLC30A1, BASP1, MTND5P25, RP11-977G19.10, AC005559.3, ITGA5, MTRF1LP1, CSPG4, CTB-1I21.2, C1QTNF5, ERVW-2, ADAT2, MRPS21P3, MAGEA5P, PGK1, DGKZP1, CDH8, GTF2IP13, PAEP, IARS2P1, BEGAIN, AC009948.7, C4BPB,
EIF1P6, OR1K1, RP11-666O2.5, OSMR, HLA-G, KAT6B, ADARB1, AVPI1, MAGEA3, HMG20B, SFXN3, ZNF439, PTCD2P2, ACADVL, CT83, BTNL9, KRT7, AC024162.2, PIGZ, RPL18AP2, CA15P1, CYP2T1P, C10orf90, TMEM204, LNPEP,
CTAG2, TNRC18P1, VTA1P2, FTLP12, GLI3, CSAG4, AF277315.13, EPN2, MAGEA6, SEMA3B, CTD-2060C23.1, DUSP5P1, SLC35E4, FNDC3CP, MAGEA1, CCDC34P1, KDM5C, NCKAP1L, MED14, CTD-2008P7.6, HNRNPA1P68, MYO18A, SKOR1, SYDE1, SMIM10
